GO term: Mei2 nuclear dot complex
Species: Aspergillus nidulans FGSC A4
Database: Gene Ontology annotations
Description: A ribonucleoprotein complex that forms during meiotic prophase in a fixed position in the horsetail nucleus; contains Mei2 and meiRNA. May play a role in the progression of meiosis I.
Identifier: GO:0033620
Synonyms: Mei2 dot
Parent terms: is a nuclear protein-containing complex; is a ribonucleoprotein complex
Aspect: cellular component
Evidence codes: IEA electronic annotation

Genes annotated directly (2):
- ANIA_00874 (polynucleotide adenylyltransferase PAP1): part of, IEA
- ANIA_01340 (polyadenylate-binding protein): part of, IEA
